Organism: Homo sapiens
Source: Enrichr library Elsevier Pathway Collection
Set type: genes taking part in a curated pathway
Resource: http://www.transgene.ru/disease-pathways/

Genes (31):
AJUBA AMOT BBC3 CDH1 CTNNB1 DLG1 ID1 ID2 ITCH LATS1 LATS2 MERTK MOB1A PARD3 PARD6A RASSF1 SAV1 SCRIB SMAD1 STK3 STK4 TAOK1 TEAD1 TJP1 TJP2
TP53BP2 TP73 WBP2 WWC1 WWTR1 YAP1

Gene set: Hippo/YAP1 Signaling
